Organism: Mus musculus
Source: Mouse Genome Informatics, Mammalian Phenotype annotations of single-gene genotypes

Genes whose perturbation gives this phenotype (1):
- Ddi2 (DNA-damage inducible protein 2): mrs1/mrs1; mrs1/Y

Phenotype: retina inner nuclear layer degeneration
a retrogressive impairment or destruction of the retinal layer that contains the cell bodies of bipolar, horizontal, and amacrine cells
Identifier: MP:0031198
Synonyms: retinal INL degeneration; retinal inner nuclear layer degeneration
Parent terms: is a abnormal retina inner nuclear layer morphology
